Organism: Mus musculus
Source: UniBind robust binding sites (part 2 of 6)
Method: ChIP-seq peaks with a well-placed motif match, within 1000 bases of a transcription start site; from most of the collection's experiments

Genes with a site, most supported first, continued:
Fam222b, Rab34, Bltp2, Aldoc, Unc119, Ccnq, Ksr1, Gm25867, Gm24887, Rhot1, Unc45b, Synrg, Ggnbp2, Chct1, Bcas3, ENSMUSG00000088091, ENSMUSG00000099291, ENSMUSG00000104856, Mmd, Pdk2, Fam117a, Gm11521, Cdk5rap3, D030028A08Rik, Prr15l,
Scrn2, Mrpl45, Socs7, Arhgap23, Pcgf2, Pip4k2b, Mir8102, Cacnb1, Gm11629, Fbxl20, Nr1d1, Msl1, Krtap2-22, Gm52962, Krtap4-23, Krtap4-21, Krtap4-20, Krtap4-13, Krtap9-20, Hap1, P3h4, Klhl11, Odad4, Cnp, Mlx,
Vat1, ENSMUSG00000065944, Bloodlinc, Fmnl1, Itgb3, Tanc2, Map3k3, Ern1, Polg2, Gm11706, 1810010H24Rik, Rgs9, Arsg, Slc16a6, Wipi1, Vcf1, Sdk2, Rpl38, Dnai2, Cd300a, Ush1g, Otop2, Cdr2l, Kctd2, Atp5pd,
Nup85, Slc25a19, Tsen54, Caskin2, H3f3b, Rnf157, St6galnac2, Septin9, Tmc6, Timp2, Rbfox3, Cbx8, Gm11752, Gaa, Endov, A930037H05Rik, Baiap2, Gm11767, Cep131, Slc25a10, ENSMUSG00000086929, Pcyt2, Aspscr1, Csnk1d, Foxk2,
Fn3krp, Metrnl, Dtnbos, Dnmt3a, Ncoa1, Itsn2, Gm3625, Ubxn2a, Gm47391, Rdh14, Lratd1, Lpin1, Slc66a3, Cimip5, Odc1, Gm22748, Mboat2, 2900060N12Rik, Id2, Sox11, Pxdn, Dus4l, Cog5, Hbp1, Gm47928,
ENSMUSG00000092931, Atxn7l1, Gm47506, Arl4a, Arl4aos, Lsmem1, Ifrd1, Gm7008, Dock4, Zfp277, Pnpla8, Gm47096, Stxbp6, Hectd1, Npas3, Sptssa, Cfl2, ENSMUSG00000113209, Nfkbia, Sec23a, Mia2, Klhl28, Togaram1, Gm47454, 9330151L19Rik,
Gm49383, Atl1, Map4k5, Trim9, ENSMUSG00000112945, Frmd6, ENSMUSG00000113900, Dact1, Rtn1, Dhrs7l, Mnat1, Gm33929, ENSMUSG00000113031, Akap5, Zbtb1, Zbtb25, Sptb, Rab15, Gphn, Gm48226, ENSMUSG00000097729, Dcaf5, Susd6, Gm47941, Smoc1,
Slc8a3, Ttc9, Sipa1l1, Gm48242, Dpf3, Dnal1, Zfp410, Gm47484, Entpd5, Bbof1, Ltbp2, Ylpm1, Tmed10, Gm47819, ENSMUSG00000113940, Fos, Tgfb3, Gm48008, Vash1, Tmed8, Samd15, 3200001D21Rik, Ston2, Kcnk10, Eml5,
Foxn3, Kcnk13, Gm10432, Gm36756, Ccdc88c, ENSMUSG00000113817, Chga, Unc79, Ifi27l2a, Evl, ENSMUSG00000097381, Cdc42bpb, Ckb, Inf2, Ncapg2, D430020J02Rik, Rapgef5, Gdi2, Idi1, Gm48574, Chrm3, Lyst, Hecw1, Gm30893, Amph,
Elmo1, Trim27, ENSMUSG00000105014, H3c10, H2ac15, H2bc15, ENSMUSG00000105580, H1f5, H3c11, ENSMUSG00000081576, H2bc12, H2ac12, H4c9, H3c7, H3c6, H2bc8, H2ac8, H3c4, H1f4, H2bc4, H2ac6, H3c3, H2bc3, H2ac5-ps, H3c2,
Carmil1, ENSMUSG00000085603, Ripor2, A330102I10Rik, E2f3, Serpinb9, Serpinb6a, Ripk1, Prpf4b, Cdyl, Fars2, Lyrm4, ENSMUSG00000114828, Gcnt2, Nedd9, Tmem170b, Hivep1, Gfod1, Gm33195, Gm27007, Atxn1, Rbm24, Tpmt, Kdm1b, ENSMUSG00000095214,
Wnk2, Ippk, Gm47554, Cks2, Sfxn1, ENSMUSG00000025867, Simc1, Gm31188, 4930526F13Rik, Unc5a, Uimc1, Prr7, Dbn1, B4galt7, B230219D22Rik, Cxcl14, Smad5, ENSMUSG00000098328, ENSMUSG00000098614, ENSMUSG00000098732, Spock1, Idnk, Gm48295, Gkap1, Ntrk2,
Golm1, Dapk1, Habp4, Gm28557, Gm17039, Gm28044, Zfp953, Zfp738, Tent4a, Gm3772, Gm26018, D030007L05Rik, Irx1, ENSMUSG00000113952, Clptm1l, Cast, Ell2, ENSMUSG00000114125, Glrx, ENSMUSG00000081816, Rhobtb3, Rfesd, Mctp1, Arrdc3, Polr3g,
Mblac2, Zcchc9, Fam151b, Tent2, Homer1, Lhfpl2, Wdr41, Iqgap2, Hmgcr, Gcnt4, Enc1, Fcho2, Tnpo1, ENSMUSG00000097828, Ccnb1, Gm29502, Gm29341, Pik3r1, Nln, Sgtb, Adamts6, Rab3c, Il6st, Pelo, Nnt,
ENSMUSG00000116207, Kctd6, Cfap20dc, 4930455B14Rik, Thrb, Nid2, Mrps16, Ppp3cb, 1810062O18Rik, Camk2g, Gm30108, ENSMUSG00000114875, Kat6b, Kcnma1, Dlg5, ENSMUSG00000114288, Gm26660, Gm32307, Zcchc24, Dennd6a, Appl1, Dcp1a, Pbrm1, Gnl3, Nt5dc2,
Bap1, Phf7, Ogdhl, ENSMUSG00000115523, Anxa8, Gm49201, Glud1, Shld2, Bmpr1a, Dydc1, Styx, Gnpnat1, Fermt2, ENSMUSG00000115702, Bmp4, Ktn1, Ap5m1, Exoc5, Slc35f4, Ttc5, Pip4p1, Chd8, Gm43766, Ajuba, Ppp1r3e,
Pabpn1, Slc22a17, Il25, Cmtm5, Gm49020, Gja3, Cryl1, Xpo4, Gm49361, Zdhhc20, Fgf9, Shisa2, ENSMUSG00000101797, Spata13, Tnfrsf19, Kpna3, ENSMUSG00000097997, ENSMUSG00000098626, Xkr6, Kif13b, Ccdc25, Stmn4, Dpysl2, Gm5464, Nefm,
ENSMUSG00000114833, Pdlim2, Slc39a14, Reep4, Dmtn, Fndc3a, Lpar6, Itm2b, Sucla2, Tsc22d1, Enox1, Vwa8, Klf12, Mir5130, Kctd12, Slain1, ENSMUSG00000093192, Pou4f1, Ndfip2, ENSMUSG00000092664, Sox21os1, ENSMUSG00000077661, Hs6st3, Farp1, ENSMUSG00000075465,
Fgf14, Ttc33, ENSMUSG00000087532, Rictor, ENSMUSG00000115441, Zfr, Myo10, Trio, Ctnnd2, Laptm4b, Rnf19a, Pabpc1, Ywhaz, Gm34529, Ncald, Klf10, Lrp12, Oxr1, Ebag9, Sybu, Med30, Has2os, Zhx1, Gm29394, Tmem65,
Rnf139, Gm49356, Mtss1, Trib1, ENSMUSG00000097493, ENSMUSG00000099295, Cyrib, Fam135b, Ptk2, Gm49066, Gm10362, ENSMUSG00000099958, Adgrb1, ENSMUSG00000093340, Gm9568, Zfp707, ENSMUSG00000116120, Scrib, Puf60, Grina, Hgh1, Dgat1, Scrt1, Cpsf1, Lrrc14,
Recql4, Zfp647, 1110038F14Rik, Txn2, Kctd17, ENSMUSG00000097085, Gga1, Sh3bp1, Gm49510, ENSMUSG00000084864, Pdxp, Gm10863, Josd1, Nptxr, Cbx6, Npcd, L3mbtl2, Csdc2, Mei1, Srebf2, Tcf20, Rrp7a, Pnpla3, Mir6392, Prr5,
Upk3a, Gm49523, Fbln1, Wnt7b, Lncppara, Celsr1, Pim3, Trabd, 1810021B22Rik, Mapk11, Plxnb2, Dennd6b, Sco2, Klhdc7b, Alg10, Mir7648, Kif21a, Slc2a13, Cntn1, Yaf2, Prickle1, Tmem117, Slc38a1, Slc38a2, Gm38144,
Endou, Pfkm, Senp1, ENSMUSG00000097150, Asb8, Cacnb3, Arf3, Lmbr1l, Tuba1b, Prph, Prpf40b, Smarcd1, Gm16537, Lima1, Larp4, ENSMUSG00000100084, Tmt1a, Gm5475, Letmd1, ENSMUSG00000097827, Pou6f1, Gm49492, Dazap2, ENSMUSG00000097093, Fignl2,
Zfp385a, Gm37322, Zfp263, Naa60, Gm20695, ENSMUSG00000005983, Ift38, ENSMUSG00000103481, Glis2, Cdip1, Ubald1, Rogdi, Gm23706, Carhsp1, Usp7, Hapstr1, Tekt5, Socs1, Zc3h7a, Gspt1, Mir1945, ENSMUSG00000115936, Ercc4, Mpv17l, Bmerb1,
Ifitm7, Dnm1l, Ppm1f, Gm6438, Ypel1, Crkl, Arvcf, Camk2n2, Chrd, Ephb3, Vps8, Ehhadh, Etv5, Bcl6, Gm37419, AU015336, P3h2, Ccdc50, Fgf12, 4632428C04Rik, ENSMUSG00000084444, ENSMUSG00000101888, Gm49645, Xxylt1, Bdh1,
Gm15743, ENSMUSG00000116793, Gm536, Lmln, Slc12a8, Kalrn, Sec22a, Sema5b, Hspbap1, Gsk3b, Igsf11, Atg3, Slc35a5, 1700116B05Rik, Cblb, Nfkbiz, ENSMUSG00000102101, Cpox, ENSMUSG00000089685, Gm25986, App, 4930553J12Rik, Eva1c, Gm49727, Ifnar2,
ENSMUSG00000116782, Setd4, Cbr1, Prdm15, Scaf8, Gm21926, Tfb1m, 1700102H20Rik, Synj2, Rsph3b, Gm49719, Rsph3a, Gm1604a, ENSMUSG00000116860, 4930452A19Rik, Map3k4, 4732491K20Rik, Wdr27, 1600012H06Rik, ENSMUSG00000116851, Pdcd2, Prdm9, Rgmb, Ppp2r1a, Gm49761,
Zfp54, Zfp53, Zfp983, ENSMUSG00000117070, Zfp946, Abca17, Abca3, Eci1, Pgp, Nherf2, Hagh, Fahd1, Mapk8ip3, ENSMUSG00000117437, Mcrip2, Mettl26, Arhgdig, Dusp1, Ggnbp1, Pi16, ENSMUSG00000117575, Gm26885, Zfand3, Gm50019, Tuba-rs1,
Gm50240, Slc37a1, ENSMUSG00000118295, Zfp870, Zfp952, Atp6v1g2, Nfkbil1, Ddr1, ENSMUSG00000086867, Ppp1r10, Mir1894, Adgrf2, Rcan2, ENSMUSG00000096425, Hsp90ab1, Slc22a7, Srf, Cul7, ENSMUSG00000021545, A730006G06Rik, Apobec2, Lrfn2, Plcl2, Satb1, Kcnh8,
Gm27217, Rab5a, Kat2b, Shd, Mpnd, Sh3gl1, Dpp9, Ptprs, Vmac, Nrtn, Slc25a23, Fbxl17, Gm18138, Vapa, Ralbp1, Mtcl1, Gm49937, Zbtb14, ENSMUSG00000117069, ENSMUSG00000073374, Spdyaos, Clip4, Gm25406, Ehd3, Memo1,
Spast, Ltbp1, Vit, Qpct, Cdc42ep3, Atl2, Sos1, Mta3, ENSMUSG00000117431, Zfp36l2, Socs5, Mcfd2, Ttc7, 4833418N02Rik, Gm50040, Foxn2, Nrxn1, Jcad, ENSMUSG00000063087, Arhgap12, Kif5b, ENSMUSG00000117519, Esco1, Ttc39c, Gm50063,
Cabyr, Cdh2, Rnf138, Dtna, Zfp24, Reep5, Pkd2l2, Cdc23, Fam53c, Reep2, Etf1, Prob1, Cxxc5, Nrg2, Cystm1, Tmco6, Wdr55, Pcdhac2, Hdac3, Rell2, Gpr151, Dpysl3, Kcnn2, Trim36, ENSMUSG00000103616,
Dmxl1, Tnfaip8, Snx2, ENSMUSG00000104521, Phax, Aldh7a1, Megf10, 2210409D07Rik, Ppargc1b, ENSMUSG00000102778, Malt1, Grp, Gm50119, Ccbe1, Gm15958, Cidea, B430212C06Rik, Prelid3a, Spire1, Mir6356, Elac1, Myo5b, Acaa2, ENSMUSG00000088689, Gm23119,
Ctif, Ark2c, Slc14a2, Adnp2, Slc66a2, Nfatc1, Mbp, Neto1, Unc93b1, ENSMUSG00000024869, Gm16312, Nudt8, 4833408A19Rik, Kdm2a, Pcx, Top6bl, Ccs, Ccdc87, Actn3, Zdhhc24, Slc29a2, B4gat1, Gm50388, Sf3b2, Gm50203,
Tsga10ip, Fosl1, Ccdc85b, Cfl1, Ap5b1, Rela, Sipa1, Fam89b, Tigd3, Ppp2r5b, Gm50198, Prdx5, Trmt112, Esrra, Vegfb, Naa40, Rcor2, Zfta, Lgals12, Slc3a2, Taf6l, Zbtb3, Snora57, 1810009A15Rik, Mir5136,
Gm49416, Tut1, Fads2, Syt7, Lrrc10b, Ddb1, Tkfc, Tmem132a, Tmem109, Dtx4, Tle4, Gnaq, Rfk, Carnmt1, Klf9, Ptar1, Apba1, Gm50101, Glis3, Cdc37l1, Ak3, Ranbp6, Gldc, Asah2, Minpp1,
Gm54639, Ch25h, Gm26902, Pank1, Hectd2, Ppp1r3c, Fgfbp3, Fra10ac1, Pdlim1, Sorbs1, Tctn3, Ccnj, Mms19, Ubtd1, Avpi1, Marveld1, Slc25a28, BC037704, Erlin1, Chuk, Sema4g, Sfxn3, Fbxw4, Ldb1, Fbxl15,
Trim8, Nt5c2, Ina, Sfr1, AA387883, Add3, Dusp5, Gm50394, Eno4, Prlhr, Cacul1, ENSMUSG00000092655, Nanos1, Grk5, Fam171a1, Suv39h2, Camk1d, Sec61a2, ENSMUSG00000085818, Dhtkd1, A230108P19Rik, Taf3, ENSMUSG00000103570, Rsu1, Gm13270,
Commd3, Pip4k2a, 4930426L09Rik, Otud1, Etl4, Arhgap21, Gm13375, Gm13377, Abi1, Acbd5, Hnmt, Ehmt1, Pnpla7, Mrpl41, Nsmf, ENSMUSG00000092845, Tprn, Anapc2, Ssna1, Uap1l1, Sapcd2, Abca2, Edf1, Bmyc, Camsap1,
Nacc2, Tmem250, Card9, Snapc4, Gm13563, Inpp5e, Egfl7, Cacfd1, Slc2a6, Fam163b, Sardhos, Vav2, Rxra, Ralgds, Setx, Slc27a4, Mir219a-2, Mir219b, Cercam, Odf2, ENSMUSG00000088348, Zer1, Endog, Sh3glb2, Crat,
1700001O22Rik, BC005624, Fnbp1, Fubp3, Exosc2, Abl1, Ciz1, Bbln, Slc25a25, Ak1, Fpgs, Stxbp1, ENSMUSG00000085397, Niban2, Gm13523, Hspa5, Fbxw2, Stom, Dennd1a, Gm27197, Gm13474, Qtman, Epc2, Stam2, Fmnl2,
Gpd2, ENSMUSG00000054181, Tanc1, ENSMUSG00000085029, Ttc21b, Tlk1, Dlx2, Sp3, Ola1, Gm13708, Chn1, Ift70b, Ccdc141, Itga4, Neurod1, Nckap1, Zc3h15, Selenoh, Ypel4, P2rx3, Ptprj, Slc39a13, Pacsin3, Harbi1, Atg13,
Mir6999, Dgkz, Trp53i11, Tspan18, ENSMUSG00000085417, Abtb2, Caprin1, Lmo2, A930018P22Rik, Hipk3, Rcn1, Kif18a, Lgr4, Muc15, Ano3, ENSMUSG00000099470, Inafm2, Rmdn3, Chac1, Ino80, Vps39, Tmem87a, Ganc, Stard9, Epb42,
Mapda, Lcmt2, Pdia3, Catsper2, Golm2, Gm14019, Duoxa1, Sema6d, Myef2, Slc27a2, Ncaph, Mtln, F830045P16Rik, Nop56, Snord110, Cenpb, Pank2, Smox, Rassf2, Pcna, ENSMUSG00000087377, Gpcpd1, Pak5, Ankef1, Gm36967,
ENSMUSG00000082849, Mkks, Slx4ip, Gm56450, Jag1, Kat14, Pet117, Zfp133-ps, Smim26, Gm11763, A930019D19Rik, Kiz, Snph, Angpt4, Slc52a3, Tbc1d20, Sox12, Xkr7, Kif3b, Nol4l, ENSMUSG00000079001, Commd7, Mapre1, Chmp4b, Map1lc3a,
Mmp24os1, Cep250, Ergic3, 6430550D23Rik, Nfs1, Romo1, Cnbd2, Scand1, Tgif2, 5730471H19Rik, 5430405H02Rik, Tti1, Rprd1b, Mir7685, ENSMUSG00000093040, Mybl2, Stk4, Dbndd2, Acot8, Zswim3, Cdh22, Ncoa3, Gm11464, B4galt5, Gm11475,
Ube2v1, ENSMUSG00000085914, Gm20431, Peds1, ENSMUSG00000087648, Kcng1, 4930529I22Rik, Mc3r, Gcnt7, Bmp7, Gm20490, Gnas, Cdh4, Taf4, 4921531C22Rik, Lsm14b, Cables2, Slco4a1, Mrgbp, Arfgap1, Ppdpf, Uckl1, Pkia, C230057A21Rik, Zfp704,
Fabp5, Ralyl, Lrrcc1, E2f5, Ca2, Ythdf3, Mir124-2hg, ENSMUSG00000048106, Agtr1b, Tbl1xr1, Gm43672, Mynn, Usp13, Pex5l, Atp11b, Mccc1, Mccc1os, Trpc3, ENSMUSG00000054779, Gm5148, Fat4, ENSMUSG00000086181, Hspa4l, Mfsd8, Abhd18,
Gm2011, 6430590A07Rik, Jade1, Pcdh18, Naa15, Maml3, Gm20402, Exosc8, Alg5, Spart, Dclk1, ENSMUSG00000105302, Nbea, Rnf13, Tsc22d2, Selenot, Siah2, 4930593A02Rik, Med12l, Gm43570, Kcnab1, Ccnl1, Gm37305, Veph1, Platr10,
Gm37256, Golim4, Glrb, Pdgfc, Npy2r, Dchs2, ENSMUSG00000074513, Fbxw7, Fhip1a, Gm37025, Arhgef2, Rxfp4, Rusc1, Thbs3, Gm55835, Dennd4b, Slc27a3, S100a3, Tdrkh, ENSMUSG00000097515, Gm42463, Mrpl9, Oaz3, Celf3, Zfp687,
Tmod4, Cdc42se1, Mllt11, Mindy1, Arnt, Rprd2, Gm42743, H3c13, H2bc18, Gm20628, Lix1l, Pias3, Gphr, Gja5, Pde4dip, Igsf3, Sike1, Trim33, Rsbn1, Gm42696, Magi3, Inka2, Kcna2, Rbm15, Gstm7,
Atxn7l2, Sort1, Gm12523, Celsr2, ENSMUSG00000105509, Dph5, A930005H10Rik, Cdc14a, Rtca, Palmd, Gclm, ENSMUSG00000057359, Mir760, ENSMUSG00000105057, Bcar3, Pde5a, Usp53, Mettl14, Neurog2, Ap1ar, Gm43653, Gm28543, Gm43522, Gm43524, Cyp2u1,
ENSMUSG00000097761, ENSMUSG00000106130, Ddit4l, Mir6380, Unc5c, ENSMUSG00000089737, Gtf2b, Syde2, Ssx2ip, Rpf1, Gm43470, 4930555A03Rik, Rabggtb, ENSMUSG00000065463, Lrriq3, Fpgt, ENSMUSG00000086708, ENSMUSG00000102322, 1810013D15Rik, Cth, Gm43486, Sdcbp, Nsmaf, Asph, Gdf6,
Cfap418, Triqk, Pip4p2, Gm11837, Osgin2, Ripk2, Parail, Wwp1, Nkain3, Prdm13, Fbxl4, Pou3f2, Klhl32, ENSMUSG00000081789, Fut9, Bach2, Rragd, Ube2j1, 4933421O10Rik, Pnrc1, Tzmp1, Topors, Dnaja1, Mir207, Il11ra1,
Pigo, Hint2, Dcaf10, Anks6, Galnt12, Alg2, Sec61b, Slc44a1, Fktn, Klf4, Frrs1l, Ptpn3, Pakap, Txn1, Gng10, ENSMUSG00000096713, ENSMUSG00000085223, Megf9, Psip1, Ccdc171, Gm26968, Plin2, Gm13273, Dmrta1, Cyp2j6,
Atg4c, Alg6, Pgm1, E130102H24Rik, Dnajc6, Ndc1, Czib, Podn, Scp2, Coa7, Btf3l4, Elavl4, Bend5, Spata6, Foxd2, Foxd2os, Mknk1, Faah, ENSMUSG00000028698, Mast2, Zswim5, Eri3, Elovl1, Gm12898, Ppcs,
Zmynd12, Foxo6, Scmh1, Exo5, Smap2, Col9a2, Mycl, Trit1, Akirin1, 1700021L23Rik, Map7d1, Adprs, Ago1, Pef1, ENSMUSG00000078531, Epb41, Snora44, ENSMUSG00000064949, Snora16a, ENSMUSG00000080615, ENSMUSG00000105911, Ppp1r8, Stx12, Gm13033, Fam76a,
Ahdc1, Wdtc1, Trnp1, Zdhhc18, Sh3bgrl3, Ldlrap1, Gale, Asap3, C1qa, Gm23834, Pink1, ENSMUSG00000098364, Ubxn10, ENSMUSG00000103366, ENSMUSG00000048406, Fblim1, ENSMUSG00000085922, ENSMUSG00000082140, Camta1, Phf13, Klhl21, Gm9768, Acot7, Gpr153, Hes3,
Lrrc47, Hes5, Gm20421, Plch2, Rer1, Morn1, Tmem52, Dvl1, Ttll10, Plekhn1, Pex1, Rbm48, Cyp51, Rundc3b, Abcb1b, Gm5106, Dmtf1, Sema3c, Gnai1, Gm29254, Phtf2, Tmem60, A930003O13Rik, Lhfpl3, Hycc1,
Cdk5, Fastk, Nub1, Prkag2, Kmt2c, 1700096K18Rik, Il6, Cib4, Khk, Slc5a6, Atraid, Eif2b4, Snx17, Ywhah, Ctbp1, Maea, Uvssa, Fgfr3, Nsd2, Nat8l, Add1, Mir7036b, Rgs12, Dok7, Psapl1,
Sorcs2, Tbc1d14, D5Ertd579e, Gm40318, Wfs1, Slc2a9, Cpeb2, Gm7854, Gm42555, Cd38, Gm42966, Tapt1, Gm42984, Lcorl, ENSMUSG00000105459, Sod3, Lgi2, Stim2, Pcdh7, Gm17977, Arap2, Gm43837, Klf3, Gm43552, Smim14,
ENSMUSG00000107195, Ube2k, N4bp2, ENSMUSG00000106978, Apbb2, Atp10d, Fryl, Usp46, Gm6116, Tmem165, Stap1, Uba6, Parm1, Ppef2, Sowahb, Septin11, Gm43173, ENSMUSG00000045238, ENSMUSG00000089809, Vamp9, Wdfy3, ENSMUSG00000106492, Gm18702, Aff1, ENSMUSG00000095133,
Spp1, Gm42793, Gbp9, Lrrc8c, Ephx4, Gm42902, Gm43593, Pigg, Gm43081, ENSMUSG00000072762, Plcxd1, Sez6l, ENSMUSG00000106191, Ssh1, Mmab, Mvk, Fam222a, Mlec, Dynll1, ENSMUSG00000086368, Gm13838, Gm42854, Fbxo21, ENSMUSG00000088085, Plbd2,
Trafd1, Gm42020, Naa25, Atp2a2, P2rx4, Anapc5, Rhof, AI480526, Bcl7a, ENSMUSG00000087336, Vps33a, Gm42651, Denr, Mir7032, Ogfod2, ENSMUSG00000085433, Pitpnm2, Ccdc92, Zfp664, Rflna, Fzd10os, Fzd10, Stx2, Sfswap, ENSMUSG00000104873,
Nupr2, Asl, Auts2, Gtf2i, Mir7228, Abhd11, Tbl2, Fzd9, Trim50, Gm43091, ENSMUSG00000092402, Fis1, Spacdr, Lamtor4, Gm42815, Zfp68, Fam20c, Pdgfa, 6330403L08Rik, Dnaaf5, Chlsn, Ttyh3, Brat1, Amz1, Gna12,
Ap5z1, Spdye4b, Rbak, Fam220a, Smim10l3, Tmem130, Arpc1a, Usp12, ENSMUSG00000104845, Lnx2, Polr1d, Flt1, Slc7a1, ENSMUSG00000108207, Tex26, ENSMUSG00000107164, ENSMUSG00000106674, B3glct, Pds5b, Pon2, Coxfa4, Thsd7a, Tmem106b, Fam3c, Tmem229a,
Lrrc4, Prrt4, Atp6v1f, Copg2, ENSMUSG00000085321, Akr1b10, Cald1, Zc3hav1l, Clec2l, Kdm7a, Gm49041, Dennd2a, Dennd11, Zfp786, Zfp398, Zfp282, Zfp746, Pals2, Osbpl3, Cbx3, ENSMUSG00000085412, Hoxa5, Hibadh, Gm16499, Mturn,
Gm28402, 6430584L05Rik, Nt5c3, Ppm1k, Herc3, Serbp1, Thnsl2, Chmp3, ENSMUSG00000107406, St3gal5, Tgoln1, 1700003E16Rik, Wdr54, Zfp638, Rab11fip5, Cct7, Pradc1, Alms1, Pcyox1, Mxd1, Antxr1, Gm44414, Prokr1, Gm5577, Rab7,
Gata2, Gm43999, Gm43937, Klf15, Nr2c2, Rbsn, Uba3, Foxp1, Ppp4r2, ENSMUSG00000097834, Cntn4, Lrrn1, Edem1, Creld1, Irak2, Gm43912, Atp2b2, Slc6a1, Tamm41, Syn2, ENSMUSG00000097486, Mbd4, Ift122, Zfp422, Depp1,
Zfp637, Csgalnact2, Fbxl14, Slc25a18, Clstn3, Gpr162, Chd4, Mir7045, Iffo1, Tnfrsf1a, Cd9, ENSMUSG00000101162, Tigar, Ccnd2, Rhno1, Foxm1, Itfg2, Emp1, Ptpro, Cmas, C2cd5, Gm43909, Ttyh1, Ppp6r1, Gm44878,
Tmem238, Nat14, Zfp580, ENSMUSG00000109080, Zfp582, Clcn4, Mir5620, Zfp551, Zfp446, Vmn1r85, Gm4270, Bbc3, Calm3, ENSMUSG00000108807, Psg16, Six5, Rtn2, A930016O22Rik, Nectin2, Zfp111, Dedd2, ENSMUSG00000108523, Pafah1b3, Itpkc, Ltbp4,
Dyrk1b, Nccrp1, Pak4, Gm44702, Map4k1, Eif3k, Spred3, Sipa1l3, Zfp30, Zfp568, Zfp14, Zfp82, Tbcb, Polr2i, 1700020L13Rik, Wdr62, Gm50483, Etv2, Haus5, Gm21982, Tmem147, Tmem147os, Usf2, Gm17077, Lgi4,
Hpn, Gm10640, Gm45091, Nudt19, ENSMUSG00000097509, Dpy19l3, Plekhf1, AI987944, Gm17102, Iglon5, 1700028J19Rik, 2410002F23Rik, Gm28496, Aspdh, Ptov1, Gm45713, Flt3l, Trpm4, Hrc, Gys1, Ruvbl2, Bax, Plekha4, Bcat2, Fgf21,
ENSMUSG00000110357, Dbp, ENSMUSG00000003271, Lmtk3, Cyth2, Gm45444, Sergef, Gm5331, Ptpn5, Nav2, Ano5, Gm29296, Gas2, Svip, Tubgcp5, Gabrg3, Gm9962, Mtmr10, Gm45212, Tjp1, Tars3, Tm2d3, Mef2a, Synm, Gm45102,
Fam169b, Gm44946, ENSMUSG00000108427, Rgma, A730056A06Rik, Gm44737, Gm30459, ENSMUSG00000108616, Ticrr, Zfp710, Hddc3, Fes, Whamm, Gm44919, Gm44916, Mex3b, ENSMUSG00000109383, ENSMUSG00000085080, Zfand6, 2610206C17Rik, Grm5, Picalm, 2310010J17Rik, Pcf11, Gab2,
Usp35, Kctd21, Thap12, ENSMUSG00000086477, Arrb1, ENSMUSG00000097974, Xrra1, Spcs2, ENSMUSG00000109002, Gm44953, Gm45548, Numa1, Xntrpc, Rnf121, Xndc1, Rhog, Syt9, Cyb5r2, Sbf2, Galnt18, Parva, Plekha7, Arl6ip1, Polr3e, Otoa,
ENSMUSG00000053081, Usp31, Gga2, Gm44749, Arhgap17, 3100003L05Rik, Gsg1l, Ypel3, ENSMUSG00000055323, Maz, Mylpf, Tbc1d10b, Zfp553, Bcl7c, Mir762, Setd1a, Stx4a, Zfp668, Zfp646, Pycard, Gm45205, Trim72, ENSMUSG00000087530, Inpp5f, Gm43580,
Fgfr2, Nsmce4a, Tacc2, Ctbp2, Uros, Bccip, Dhx32, Fank1, Ppp2r2d, Mapk1ip1, Stk32c, Lrrc27, Gm45328, Inpp5a, Adgra1, Caly, Mtg1, Cox8b, Cdhr5, Cend1, Pidd1, Brsk2, ENSMUSG00000109592, Krtap5-22, Gm4553,
Krtap5-5, Ifitm10, Ctsd, Lsp1, Tnfrsf22, Fgf15, Insr, ENSMUSG00000086805, Arglu1, Mir7654, Lig4, Abhd13, 9530052E02Rik, Col4a1, Col4a2, Ankrd10, Mir7238, Arhgef7, Tubgcp3, 4931415C17Rik, Atp11a, Adprhl1, Slc9d1, Dcun1d2, Erich1,
ENSMUSG00000074461, Cln8, Smim19, Slc20a2, Mir486, Mir3107, Plpp5, Lsm1, Bag4, Erlin2, Eif4ebp1, Dusp26, LOC139432820, Cldn23, Prag1, Lonrf1, Trmt9b, ENSMUSG00000081316, Casp3, Primpol, Rwdd4a, Trappc11, Cdkn2aip, E030037K01Rik, Wwc2,
Sap30, ENSMUSG00000109930, Mfap3l, Clcn3, ENSMUSG00000045746, Palld, Tll1, Apela, Gm45886, Psd3, Gm22018, Zfp868, Yjefn3, Ndufa13, Gatad2a, Ncan, Slc25a42, Armc6, Sugp2, Rex1bd, Kxd1, Pgpep1, Lsm4, Ifi30, ENSMUSG00000110575,
Kcnn1, Map1s, Nr2f6, Ano8, Fcho1, Zfp882, Tpm4, Rab8a, Gm16091, Nwd1, Mcm5, Rasd2, Il15, Dnajb1, Mir1199, Brme1, Cc2d1a, Gm37352, Cacna1a, Mast1, Junb, Fbxw9, A230103J11Rik, Dnaja2, Neto2,
Mir8109, Lonp2, Gm45290, Gm45335, Crnde, ENSMUSG00000093005, Dok4, Katnb1, Gm45892, Cmtm4, Zdhhc1, Hsd11b2, Ripor1, Tsnaxip1, Ranbp10, Wwp2, Cmtr2, Fa2h, Znrf1, Gabarapl2, Maf, Cox4i1, Emc8, Gm27021, Mthfsd,
Foxc2, Map1lc3b, Zfpm1, Snai3, ENSMUSG00000110523, A530010L16Rik, Dbndd1, Rhou, Rab4a, Abcb10, Galnt2, Arv1, Ttc13, Trim67, Tsnax, Kcnk1, Tarbp1, Itgb1, Kbtbd3, Aasdhppt, Tmem123, Pgr, Cep57, Endod1, Fut4,
Gpr83, Izumo1r, Panx1, Gm5119, Slc36a4, Zfp846, Fbxl12, Smarca4, Kank2, Elavl3, Elof1, Zfp810, Rp9, Herpud2, Gm29642, Gm48801, Adamts8, Barx2, Tirap, Ddx25, Pus3, Ei24, Pknox2, Msantd2, Tbrg1,
Vwa5a, Scn3b, Bsx, Mir125b-1, Gm28119, Sc5d, Nectin1, C1qtnf5, Gm10686, Gm47205, Phldb1, ENSMUSG00000110773, Kmt2a, Bud13, Cadm1, Zbtb16, Usp28, ENSMUSG00000110916, AI593442, Cib2, Tspan3, Scamp5, Scamp2, Arid3b, Hcn4,
Celf6, ENSMUSG00000111169, Rplp1, Fem1b, 2300009A05Rik, Gm16759, Gm6257, Aagab, Iqch, Rpl4, Zwilch, Rab11a, Dennd4a, Clpx, Spg21, Ppib, Anxa2, Cgnl1, Tcf12, Gm38111, Prtg, Unc13c, Atosa, Mapk6, 4933433G15Rik,
Scg3, ENSMUSG00000111827, Myo6, Irak1bp1, Tent5a, Gm2324, Plscr4, Plod2, B430319G15Rik, Gm29395, Tfdp2, Rnf7, Spsb4, Faim, Cep70, Gm38327, Stag1, Pccb, Ppp2r3a, Cep63, Anapc13, Amotl2, Rab6b, Bfsp2, Nudt16,
Col6a5, Dusp7, Pcbp4, Gm28959, Parp3, Rrp9, Nprl2, Cyb561d2, Ifrd2, Gm16343, Slc38a3, Sema3f, Mst1r, Camkv, Gm37974, Gm20661, Dag1, Usp19, Plxnb1, Cdc25a, Mir6236, Gm42775, Ptpn23, Nbeal2, Ccdc12,
Gm42470, Lrrfip2, Arpp21, Ubp1, Cnot10, Cmtm8, Gpd1l, Osbpl10, Rbms3, Gm17396, ENSMUSG00000097240, Ctdspl, Gm2415, Mir26a-1, Plcd1, Acvr2b, Myrip, Ulk4, ENSMUSG00000110863, Sec22c, Nktr, Pomgnt2, ENSMUSG00000111873, Snrk, Tcaim,
ENSMUSG00000097322, Zfp660, Tmem42, Gm9856, Gm49323, Flicr, Ppp1r3f, Med14, Gm14634, Cask, Slc9a7, Jade3, Ndufb11, Rbm10, Gm5124, Klhl13, Gm14523, Ndufa1, Rnf113a1, Zdhhc9, Firre, Pabir2, ENSMUSG00000081896, Zic3, Hapstr2,
Tmem185a, Mtmr1, Bgn, Mecp2, Flna, Ikbkg, Mtcp1, Brcc3, Cmc4, Vbp1, Gm14785, Gm14807, Snx12, Phka1, Gm6222, Atp7a, Pou3f4, Nap1l3, Pcdh19, Cstf2, Bex1, Zcchc18, Morc4, Nxt2, Iqsec2,
Foxr2, Rragb, Klf8, Sh3kbp1, Cdkl5, Rai2, Reps2, Ap1s2, Fancb, Mospd2, Tmsb4x, Prps2, Arhgap6, Mrpl15, Lypla1, Gm37988, Atp6v1h, ENSMUSG00000104352, Rb1cc1, ENSMUSG00000090031, ENSMUSG00000079671, Gm29520, Snhg6, Gm38178, Slco5a1,
Gm38223, Terf1, Ube2w, Gm38342, Tmem14a, ENSMUSG00000102766, Ogfrl1, ENSMUSG00000102495, Phf3, Ptp4a1, Gm38173, Rab23, Bag2, Gm26788, Arhgef4, Gm38336, Fam168b, Plekhb2, Hs6st1, Lman2l, Ankrd39, Actr1b, Tmem131, Inpp4a, ENSMUSG00000102231,
Lipt1, Mrpl30, Mitd1, Eif5b, Txndc9, Gm16151, Gm37309, Creg2, ENSMUSG00000097083, Rfx8, ENSMUSG00000060424, Pou3f3, ENSMUSG00000097063, Gpr45, Nck2, Gm28906, Slc40a1, Dnah7b, Dnah7c, Gm28320, 9330175M20Rik, Nabp1, Myo1b, Nab1, Ormdl1,
Pms1, Gm28778, Osgepl1, Gtf3c3, Pgap1, Ankrd44, Hspd1, Hspe1, Mars2, 1700066M21Rik, 4930558J18Rik, Spats2l, Kctd18, Aox1, Gm37737, ENSMUSG00000089276, Bmpr2, Ica1l, Raph1, Klf7, Creb1, Mettl21a, Gm28982, Pikfyve, Gm28925,
Gm28926, Map2, Gm28580, Atic, Fn1, Apol7d, ENSMUSG00000099707, ENSMUSG00000094050, ENSMUSG00000093956, Tmem169, Pecr, Igfbp5, 6030407O03Rik, Arpc2, Aamp, Ctdsp1, Usp37, Zfp142, Bcs1l, Mir375, Cnppd1, Retreg2, Zfand2b, Dnpep, Gm816,
Scg2, Wdfy1, Mrpl44, ENSMUSG00000065055, Agfg1, ENSMUSG00000093782, Slc19a3, Gm29518, Cab39, Itm2c, 4933407L21Rik, Ecel1, Chrnd, Eif4e2, Neu2, Atg16l1, Dgkd, Dnajb3, ENSMUSG00000098368, Ube2f, Per2, Otos, Capn10, Sned1, Hdlbp,
Septin2, Sept2, Stk25, Dtymk, Ing5, Fam174a, Ppip5k2, B230216N24Rik, Gm29462, Rnf152, Gm17634, Relch, Pign, Gm37779, Phlpp1, ENSMUSG00000100247, Mir6346, Ptpn4, Tmem177, Steap3, Celrr, Ddx18, Actr3, Slc35f5, Gm37510,
Tmem163, Ccnt2, 2900009J06Rik, Mcm6, Dars1, Cxcr4, Cd55b, Cd55os, Yod1, Eif2d, Gm28914, Rab7b, Slc41a1, Elk4, Slc60a1, Gm37120, Rbbp5, 6030442K20Rik, Nfasc, Mdm4, Gm29257, Pik3c2b, Snrpe, Gm37368, Btg2,
Gm38140, Myog, Rabif, ENSMUSG00000096712, Ptprv, Timm17a, Camsap2, ENSMUSG00000102277, Aspm, Cfhr3, Glrx2, Rgs13, Tpr, Odr4, Rgl1, Shcbp1l, Dhx9, Ier5, Stx6, Gm5532, Acbd6, Lhx4, Tor3a, ENSMUSG00000049881, Rasal2,
ENSMUSG00000103971, Tnr, Zbtb37, Gas5, Gm26224, Gm22357, Gm22489, Tnfsf4, Fasl, Dnm3, Mettl13, Fmo1, Tiprl, ENSMUSG00000087886, Gm16565, Atf6, Dusp12, Gm26620, Tomm40l, ENSMUSG00000092085, Igsf8, Cfap45, Cadm3, Opn3, Chml,
ENSMUSG00000093132, Gm37519, Gm26801, Gm37280, 4930527J03Rik, Cdc42bpa, Coq8a, Parp1, Gm38293, H3f3a, H3f3aos, Pycr2, Degs1l, Ccdc121rt1, Lbr, Degs1, Trp53bp2, ENSMUSG00000073482, Mia3, Bpnt1, Tgfb2, Gm29491, Rrp15, ENSMUSG00000097784, 1700023G09Rik,
Gm38155, Gm37896, ENSMUSG00000104464, Smyd2, Prox1os, Gm30725, Vash2, Flvcr1, ENSMUSG00000097845, Gm38161, Nenf, Ints7, Dtl, Hhat, Traf3ip3, ENSMUSG00000089683, Lamb3, Hsd11b1, Gm37650, Cr2, Ulbp3, Gm3318, Akap12, Fbxo5, Mtrf1l,
Rgs17, Oprm1, Ulbp1, Ginm1, Ppil4, Gm30906, Samd5, Rab32, Utrn, Adat2, Pex3, Aig1, Gm48843, Adgrg6, ENSMUSG00000111888, Ect2l, Ccdc28a, ENSMUSG00000096977, Perp, Ifngr1, Hbs1l, Gm48386, E030030I06Rik, Slc2a12, LOC139637970,
Gm6884, Ccn2, ENSMUSG00000087400, Epb41l2, Gm9767, Tmem200a, Mtcl3, ENSMUSG00000056316, Echdc1, ENSMUSG00000110830, Gm47483, Ncoa7, Tpd52l1, Hdac2, Rev3l, Traf3ip2os1, Slc16a10, Gtf3c6, Gpr6, Smpd2, Ppil6, Cep57l1, Snx3, Sec63, ENSMUSG00000111171,
Bend3, Mtres1, Crybg1, Atg5, Prdm1, Prep, ENSMUSG00000110843, Gm48123, Ascc3, ENSMUSG00000088322, Fam184a, Serinc1, LOC100504180, Lims1, Edar, ENSMUSG00000055958, Dnajb12, Anapc16, Ascc1, Spock2, Pcbd1, Tysnd1, Fam241b, Vps26a, Ddx50,
Hnrnph3, Pbld2, 1110002J07Rik, Gm26576, Jmjd1c, Cdk1, Ank3, Slc16a9, Cisd1, Gnaz, Rsph14, Bcr, Upb1, Cabin1, Gstt2, Mif, Derl3, Smarcb1, Chchd10, Zfp280b, Mcm3ap, Ybey, Lss, Slc19a1, Pttg1ip,
Krtap12-20, Gm48178, Krtap10-23, Krtap10-27, Gm22394, Trpm2, Pfkl, Aire, Icosl, Rrp1, Pdxk, Tektl1, Bsg, Gm25794, Polrmt, Fgf22, E130317F20Rik, Tmem259, ENSMUSG00000095615, Abca7, Gpx4, Ndufs7, Apc2, Pcsk4, Reep6,
Gm15124, Gm15123, Tcf3, ENSMUSG00000104429, Ap3d1, Sf3a2, Plekhj1, Lmnb2, Gadd45b, Thop1, Pias4, Eef2, Atcay, Smim44, Gna11, BC025920, Zfp873, BC024063, Glt8d2, Hcfc2, Gm47560, Txnrd1, Gm38560, Chst11, Aldh1l2

Transcription factor: Ascl1 (achaete-scute family bHLH transcription factor 1)
